decreased tumor-free survival time
Mus musculus, Mouse Genome Informatics, Mammalian Phenotype annotations of single-gene genotypes

decrease in the length of time an organism or population of organisms spends free from the signs, symptoms, or occurrence of neoplasms

Identifier: MP:0014237
Synonyms: reduced tumor free survival time
Parent terms: is a premature death; is a abnormal tumor-free survival time

Genes whose perturbation gives this phenotype (21):
- Apc (APC, WNT signaling pathway regulator): Apc<tm1Rak>/Apc<+> PMID:16288217
- Atad5 (ATPase family, AAA domain containing 5): Atad5<Gt(RRF055)Byg>/Atad5<+> PMID:21901109
- Atm (ataxia telangiectasia mutated): Atm<tm1Bal>/Atm<tm1Bal> PMID:8843194
- Becn1 (beclin 1, autophagy related): Becn1<tm1Blev>/Becn1<+> PMID:14638851
- Cdkn2a (cyclin dependent kinase inhibitor 2A): Cdkn2a<tm1Rdp>/Cdkn2a<tm1Rdp> PMID:14724566
- Cdkn2c (cyclin dependent kinase inhibitor 2C): Cdkn2c<tm1Bbd>/Cdkn2c<tm1Bbd> PMID:10880462
- Cul9 (cullin 9): Cul9<tm1.2Yxi>/Cul9<+> PMID:21487039; Cul9<tm1.2Yxi>/Cul9<tm1.2Yxi> PMID:21487039
- Kit (Kit proto-oncogene receptor tyrosine kinase): Kit<tm1Bpr>/Kit<tm1Bpr> PMID:16061643
- Kras (Kras proto-oncogene, GTPase): Kras<tm4Tyj>/Kras<+> PMID:36548081
- Men1 (multiple endocrine neoplasia 1): Men1<tm1Rvt>/Men1<+> PMID:19620250
- Msh6 (mutS homolog 6): Msh6<tm1Wed>/Msh6<tm1Wed> PMID:15324697; Msh6<tm1Htr>/Msh6<tm1Htr> PMID:10545954
- Prdx1 (peroxiredoxin 1): Prdx1<tm1Rave>/Prdx1<tm1Rave> PMID:12891360
- Ptch1 (patched 1): Ptch1<tm1Mps>/Ptch1<+> PMID:19147535
- Rb1 (RB transcriptional corepressor 1): Rb1<tm1.2Gfk>/Rb1<+> PMID:16029419; Rb1<tm3Fad>/Rb1<tm3Fad> PMID:27889452
- Rbbp8 (retinoblastoma binding protein 8, endonuclease): Rbbp8<tm1Whl>/Rbbp8<+> PMID:15831459
- Rbm38 (RNA binding motif protein 38): Rbm38<tm1.1Xch>/Rbm38<tm1.1Xch> PMID:25512531
- Smad4 (SMAD family member 4): Smad4<E6sad>/Smad4<+> PMID:16288217
- Smarcb1 (SWI/SNF related BAF chromatin remodeling complex subunit B1): Smarcb1<tm1Sho>/Smarcb1<+> PMID:17409406
- Smg1 (SMG1 nonsense mediated mRNA decay associated PI3K related kinase): Smg1<Gt(AG0297)Wtsi>/Smg1<+> PMID:23277562
- Trp53 (transformation related protein 53): Trp53<tm1Brd>/Trp53<tm1Brd> PMID:22682249; Trp53<tm1Tyj>/Trp53<tm1Tyj> PMID:14702042; Trp53<tm1Tyj>/Trp53<+> PMID:17906694; 10 more
- Uimc1 (ubiquitin interaction motif containing 1): Uimc1<Gt(RRN158)Byg>/Uimc1<Gt(RRN158)Byg> PMID:22539352
